Organism: Xenopus laevis
Source: Gene Ontology annotations
Aspect: biological process
Evidence codes: IEA electronic annotation; ISS sequence or structural similarity

Genes annotated directly (5):
- ufc1.L (ubiquitin-fold modifier conjugating enzyme 1 L homeolog): acts upstream of or within, IEA
- ufm1.L (ubiquitin-fold modifier 1 L homeolog): acts upstream of or within, IEA; ISS
- ufl1.L (UFM1-specific ligase 1 L homeolog): acts upstream of or within, IEA
- ufm1.S (ubiquitin-fold modifier 1 S homeolog): acts upstream of or within, IEA
- uba5.S (ubiquitin like modifier activating enzyme 5 S homeolog): acts upstream of or within, ISS

GO term: protein ufmylation
Covalent attachment of the ubiquitin-like protein UFM1 to another protein.
Identifier: GO:0071569
Parent terms: is a protein modification by small protein conjugation
Child terms with annotated genes: protein polyufmylation (2)
